# microtubule

Organism: Saccharomyces cerevisiae S288C
Source: Gene Ontology annotations
Aspect: cellular component
Evidence codes: HDA high-throughput direct assay; IBA biological aspect of ancestor; IDA direct assay; IEA electronic annotation

Any of the long, generally straight, hollow tubes of internal diameter 12-15 nm and external diameter 24 nm found in a wide variety of eukaryotic cells; each consists (usually) of 13 protofilaments of polymeric tubulin, staggered in such a manner that the tubulin monomers are arranged in a helical pattern on the microtubular surface, and with the alpha/beta axes of the tubulin subunits parallel to the long axis of the tubule; exist in equilibrium with pool of tubulin monomers and can be rapidly assembled or disassembled in response to physiological stimuli; concerned with force generation, e.g. in the spindle.

Genes annotated directly (10):
- TUB4 (gamma-tubulin): located in, IEA
- TUB1 (alpha-tubulin TUB1): is active in, IBA | located in, IEA
- TUB2 (beta-tubulin): is active in, IBA | located in, IDA PMID:15469986; IEA
- BIR1 (survivin): located in, HDA PMID:22842922
- IRC15 (Irc15p): located in, IDA PMID:19285398
- IPL1 (aurora kinase): located in, HDA PMID:22842922
- KAR3 (Kar3p): located in, HDA PMID:14562095
- ASE1 (Ase1p): located in, HDA PMID:22842922
- MHP1 (Mhp1p): located in, IDA PMID:8947554
- TUB3 (alpha-tubulin TUB3): is active in, IBA | located in, IEA

Genes annotated directly: is active in, IBA (5):
- DNM1 (dynamin-related GTPase DNM1)
- KIP2 (Kip2p)
- MGM1 (dynamin-related GTPase MGM1)
- SMY1 (Smy1p)
- VPS1 (dynamin-like GTPase VPS1)

Complexes and other annotated entities (2):
- Tubulin alpha-beta heterodimeric complex, TUB3 variant: is active in, IDA PMID:15469986
- Tubulin alpha-beta heterodimeric complex, TUB1 variant: is active in, IDA PMID:15469986

Further genes annotated to more specific terms (30):
- BIK1 (Bik1p)
- BIM1 (microtubule-binding protein BIM1)
- CDC10 (septin CDC10)
- CDC11 (septin CDC11)
- CIK1 (Cik1p)
- CIN8 (kinesin motor protein CIN8)
- DAD1 (Dad1p)
- DAM1 (Dam1p)
- DSL1 (Dsl1p)
- DYN1 (dynein heavy chain)
- DYN2 (dynein light chain)
- DYN3 (dynein light intermediate chain)
- EMG1 (18S rRNA pseudouridine methyltransferase)
- FIN1 (Fin1p)
- ISW2 (DNA translocase)
- KAR9 (Kar9p)
- KIP1 (Kip1p)
- KIP3 (tubulin-dependent ATPase KIP3)
- NDL1 (Ndl1p)
- NUF2 (kinetochore-associated Ndc80 complex subunit NUF2)
- PAC1 (Pac1p)
- PAC11 (dynein intermediate chain)
- SHE1 (She1p)
- SLI15 (Sli15p)
- SPC19 (Spc19p)
- SPC34 (Spc34p)
- SPC72 (gamma-tubulin complex subunit SPC72)
- SPR28 (septin SPR28)
- STU1 (Stu1p)
- STU2 (Stu2p)

Identifier: GO:0005874
Synonyms: microtubuli; microtubulus
Parent terms: is a polymeric cytoskeletal fiber; part of microtubule cytoskeleton
Child terms with annotated genes: spindle microtubule (20); nuclear microtubule (5); cytoplasmic microtubule (17); microtubule end (6)
